Organism: Sus scrofa
Source: miEAA, miRBase Seed family mature

microRNAs (1):
ssc-miR-455-3p

microRNA set: CAGUCCA
